# MBNL2 (muscleblind like splicing regulator 2)

Organism: Homo sapiens
Source: ChEA3 tissue library, upper GI
Content: genes co-expressed with the factor in samples of this tissue

Co-expressed genes (300):
RP11-777F6.3, CCNB2P1, OR7E154P, LCE2B, CAV3, RP11-196I18.3, RSL24D1P8, PDLIM3, RP11-632K20.7, SALL4P5, ZNF385B, LRRK2, ZNF398, WI2-89927D4.1, RP11-641C17.2, SPARCL1, ANKS1A, LIG3, MMRN1, RP11-553N16.1, RP11-169K16.8, RPS7P5, LIX1L, ANTXR1, RFC1,
ACTA2, RPL17P33, ROM1, SEC63P1, ECEL1P2, ITGA9, AC074019.2, TIMP3, CALD1, FSD1L, NAP1L1P3, CCDC28A, AEBP2, STARD9, LTBP1, BRINP3, ITPR1, SPARC, FAM117A, HECTD2, CWC27, TACC1, PLPP5, HOMER3, ANXA6,
OR13I1P, PREPL, RP11-686D22.3, CNTN2, PVRIG, ASPA, PGM5, ZYG11B, TRAPPC11, NID1, CLIC4, CIB2, PLCB1, TMEM47, LL0XNC01-116E7.1, MYOZ3, PDE6A, RPS16P8, FNDC9, HMCN1, IPO5, PPP1R12B, FHL1, CTC-260E6.9, UFM1,
DDX25, FNDC3B, PLAC9, AP000350.6, SORBS1, LAMB2, PHF12, WDFY3, XXBAC-B444P24.10, NFATC4, AC073551.1, IRAG1, STON1, LPP, TDRD6, CNPY1, SLC2A13, SYNPO2, AL365181.1, MCAM, NUS1, SBDSP1, IGF1, CDK5R2, PRCD,
ERCC6L2, TAGLN, PIK3R1, PRUNE2, OSGIN2, CSDE1, SCMH1, CPN1, ATP2B4, PCDH7, CYBRD1, FFAR3, FAM13B, TMEM263, MAPK8, TIMP2, JCAD, CCDC154, KANK2, ZNF792, NBL1, FBN1, SUMF1, NR4A3, VTN,
SOWAHC, SSPN, CT45A7, DOCK11, RNF168, AC013264.1, KHNYN, PRELP, VIM, ITGB8, CTD-2369P2.10, ARHGAP5, TBX18, SLC8A1, RBP7, FOXP2, ABI3BP, MYOCD, LRP6, PMCHL2, NEXN, PJA2, MYLK, AC145141.1, HIPK3,
ANTXR2, KLHL15, CEP44, ITGA1, TMEM179, IL6ST, COL12A1, UBQLN4, KITLG, PER1, MACF1, HS6ST2, FAT4, SECISBP2L, PDGFRA, DND1P1, ASB5, TGFBR3, POGK, COL21A1, GINS3, RP4-758J24.4, KARS1, RO60, ELN,
TMEM252, NIBAN1, TLN1, CSRP1, FPGT, EDNRA, C9orf72, DMD, FSTL1, EPHA7, HSPA8P16, JPH2, ITGB1, LIFR, NPIPP1, POU5F1P5, MSRB3, GOLPH3, C7, TNS1, ALKBH6, TAS2R30, CALHM1, SLC25A40, SUCLG2,
PIKFYVE, FHL3, SH3D19, CCN1, KCNH2, ATL3, NDUFAF2, BCL2, ZBP1, LYST, RPL35AP3, COL1A2, BRF2, FAM20B, RBPMS, HRH3, NID2, CCSER2, CMAHP, RIC1, AC023283.1, GEMIN5, RP11-379F4.1, BICRAL, EIF1P5,
AQP1, CCND2, GEM, CNN1, VCL, DKKL1, FABP7P1, SELENOM, SPON1, UNGP1, PARP6, CDK6, KIF7, ZNF548, TMTC1, LAMC1, CYP20A1, AC007899.3, ITGA7, RP11-15H20.2, MXRA7, PF4V1, FLNC, PARVA, ADAMTS8,
CYP4F62P, KCTD12, COLEC12, TPM3P4, RPL39P18, NEUROD4, ATP6V0E1P2, PMS2P4, RNF144A, RPL21P65, DUSP12, SMOC2, RP11-41L14.1, IGFL2, MAOA, MTRNR2L1, SRP72P2, RPS8P3, TET1, LZTR1, COL13A1, RP5-901A4.4, RP11-536C10.20, PALLD, PSD,
UBR3, RP11-215D10.1, PLEKHO2, RPS6KC1, ACSM6, CAVIN1, COX4I1P1, AMELX, MYH11, SVIL, NHSL2, A2M, PTAR1, DUTP1, SMAD4, LNPEP, RPS3AP4, SHLD2P2, TMX4, MMRN2, BEND6, ZNG1B, AC138645.2, HEPH, RNF150
